Gene set: rfc2
Organism: Homo sapiens
Source: Harmonizome dataset GeneRIF Biological Term Annotations
Set type: biological term
Association: gene-biological term associations from literature-supported statements describing functions of genes
Measurement: association by literature curation
replication factor C (activator 1) 2, 40kDa. This gene encodes a member of the activator 1 small subunits family. The elongation of primed DNA templates by DNA polymerase delta and epsilon requires the action of the accessory proteins, proliferating cell nuclear antigen (PCNA) and replication factor C (RFC). Replication factor C, also called activator 1, is a protein complex consisting of five distinct subunits. This gene encodes the 40 kD subunit, which has been shown to be responsible for binding ATP and may help promote cell survival. Disruption of this gene is associated with Williams syndrome. Alternatively spliced transcript variants encoding distinct isoforms have been described. A pseudogene of this gene has been defined on chromosome 2. [provided by RefSeq, Jul 2013] (NCBI Entrez Gene Database, 5982)

Genes (3):
RFC2 RPA1 STAT5B
